# positive regulation of protein K63-linked ubiquitination

Organism: Rattus norvegicus
Source: Gene Ontology annotations
Aspect: biological process
Evidence codes: IEA electronic annotation; ISO sequence orthology

Any process that activates or increases the frequency, rate or extent of protein K63-linked ubiquitination.

Genes annotated directly: involved in, ISO (7):
- Ube2v2 (ubiquitin conjugating enzyme E2 V2)
- Ddx3x (DEAD-box helicase 3, X-linked)
- Ube2n (ubiquitin-conjugating enzyme E2N)
- Ptpn22 (protein tyrosine phosphatase, non-receptor type 22)
- Ube2v1 (ubiquitin conjugating enzyme E2 V1)
- Ube2v1l1 (ubiquitin conjugating enzyme E2 V1 like 1)
- Kctd10 (potassium channel tetramerization domain containing 10)

Genes annotated directly: involved in, IEA; ISO (4):
Cul3 Nod2 Ripk2 Birc2

Identifier: GO:1902523
Synonyms: positive regulation of protein K63-linked polyubiquitination; up regulation of protein K63-linked polyubiquitination; up regulation of protein K63-linked ubiquitination; up-regulation of protein K63-linked polyubiquitination; up-regulation of protein K63-linked ubiquitination; upregulation of protein K63-linked polyubiquitination
Parent terms: is a regulation of protein K63-linked ubiquitination; is a positive regulation of protein polyubiquitination
Regulates: positively regulates protein K63-linked ubiquitination
